dlx5
Homo sapiens, Harmonizome dataset MotifMap Predicted Transcription Factor Targets

distal-less homeobox 5. This gene encodes a member of a homeobox transcription factor gene family similiar to the Drosophila distal-less gene. The encoded protein may play a role in bone development and fracture healing. Mutation in this gene, which is located in a tail-to-tail configuration with another member of the family on the long arm of chromosome 7, may be associated with split-hand/split-foot malformation. [provided by RefSeq, Jul 2008] (NCBI Entrez Gene Database, 1749)

Set type: transcription factor
Association: target gene-transcription factor associations predicted using known transcription factor binding site motifs
Measurement: association by computational motif search

Genes (1):
SOX21
